estrous cycle
Mus musculus, Gene Ontology annotations

A type of ovulation cycle, which occurs in most mammalian therian females, where the endometrium is resorbed if pregnancy does not occur.

Identifier: GO:0044849
Parent terms: is a ovulation cycle
Aspect: biological process
Evidence codes: IEA electronic annotation; IMP mutant phenotype; ISO sequence orthology

Genes annotated directly (3):
- Egr1 (early growth response 1): involved in, IMP PMID:8703054
- Mdk (midkine): involved in, IMP PMID:17121547
- Ptn (pleiotrophin): involved in, IMP PMID:17121547; IEA

Genes annotated directly: involved in, IEA (9):
Pcna Gnrh1 Has1 Hspa8 Has2 Ca2 Adnp Oprk1 Ncoa1

Genes annotated directly: involved in, ISO (4):
- Cckbr (cholecystokinin B receptor)
- Erbb2 (erb-b2 receptor tyrosine kinase 2)
- Esr2 (estrogen receptor 2 (beta))
- Igf1r (insulin-like growth factor I receptor)
